Set: Proteins Mutated in Cochlear Hair Cell Synapse
Species: Homo sapiens
Database: Enrichr library Elsevier Pathway Collection
Set type: genes taking part in a curated pathway
Resource: http://www.transgene.ru/disease-pathways/

Genes (10):
- STX1A (syntaxin 1A)
- CLRN1 (clarin 1)
- SLC17A8 (solute carrier family 17 member 8)
- CDH23 (cadherin related 23)
- SNAP25 (synaptosome associated protein 25)
- ADGRV1 (adhesion G protein-coupled receptor V1)
- USH1C (USH1 protein network component harmonin)
- CACNA1D (calcium voltage-gated channel subunit alpha1 D)
- OTOF (otoferlin)
- PCDH15 (protocadherin related 15)
